# 3'-UTR-mediated mRNA stabilization

Organism: Gallus gallus
Source: Gene Ontology annotations
Aspect: biological process
Evidence codes: IBA biological aspect of ancestor; IEA electronic annotation

An mRNA stabilization process in which one or more RNA-binding proteins associate with the 3'-untranslated region (UTR) of an mRNA.

Genes annotated directly (4):
- BOLL (boule homolog, RNA binding protein): involved in, IBA
- ELAVL4 (ELAV like RNA binding protein 4): involved in, IBA; IEA
- HNRNPA0 (heterogeneous nuclear ribonucleoprotein A0): involved in, IBA; IEA
- DAZL (deleted in azoospermia like): involved in, IBA

Genes annotated directly: involved in, IEA (7):
- MYD88 (MYD88 innate immune signal transduction adaptor)
- TARDBP (TAR DNA binding protein)
- RBM47 (RNA binding motif protein 47)
- TIRAP (TIR domain containing adaptor protein)
- MAPKAPK2 (MAPK activated protein kinase 2)
- ANGEL2 (angel homolog 2)
- ADARB2 (adenosine deaminase, RNA specific B2 (inactive))

Identifier: GO:0070935
Synonyms: 3'-untranslated region-mediated mRNA stabilization
Parent terms: is a mRNA stabilization
